Organism: Gallus gallus
Source: Gene Ontology annotations
Aspect: biological process
Evidence codes: IEA electronic annotation

Genes annotated directly: involved in, IEA (4):
OSBPL9, OSBPL10, OSBPL11, ATP10B

Further genes annotated to more specific terms (1):
- CHMP3 (charged multivesicular body protein 3)

GO term: lysosomal membrane organization
A process that is carried out at the cellular level which results in the assembly, arrangement of constituent parts, or disassembly of a lysosomal membrane. A lysosomal membrane is the lipid bilayer surrounding the lysosome and separating its contents from the cell cytoplasm.
Identifier: GO:0097212
Synonyms: lysosomal membrane organisation; lysosome membrane organization
Parent terms: is a membrane organization; part of lysosome organization
Child terms with annotated genes: multivesicular body-lysosome fusion (1)
